# ZNF222 (zinc finger protein 222)

Organism: Homo sapiens
Source: ChEA3 tissue library, liver
Content: genes co-expressed with the factor in samples of this tissue

Co-expressed genes (300):
ZNF230, MIS12, ZNF223, PRPF39, MOSPD1, ZNF202, PPP4R3A, AC084219.2, SLC25A36, DOCK3, UBE2FP3, PGBD1, SLC9A6, HSPA5, ZNF614, CCNJ, ZSCAN12, TCEA1P4, ZNF165, NT5C2, UBE2Q2, CNOT11, AC078899.3, RCBTB1, COL4A5,
PDIA6, HSP90B1, ZSCAN12P1, PGF, HNRNPA1P27, STT3B, PRDM10, DHX32, NAP1L4P1, PDIA3, MAGED4B, COL4A6, FAF2, ZNF177, PLEKHH1, SNX32, DNAJB11, FLRT3, DUSP13B, RHOQP1, SLC7A6OS, ZNF558, STK39, EDA2R, ACTR8,
C10orf88, TRNP1, NRDC, ZNF211, SPART, HS6ST2, TCP1, CLDN18, AFP, SMARCA1, ZNF225, PDIA4, MAGED1, CLP1, CXCL17, EXD2, MSTO2P, RFX6, ZNF607, SPINK1, RPN2, PHF23, ZNF79, RAB15, DDOST,
RCC2P6, ASS1P12, ANAPC4, DDX20, SLC1A3, STT3A, RADX, ZNF547, S100A13, ZNF391, TNFRSF10B, GPC3, POLR2B, MEX3C, OTX2, AC226119.4, SPINT1, HMGN1, HNRNPA1P64, PSEN1, OFD1, CASK, ZKSCAN4, ZNF761, IPPK,
PPP1R8, MANF, IGF2BP2, RPRM, ATAD1, ASB14, ZSCAN20, ZNF45, PLAA, MS4A18, KPNA3, HYOU1, STX3, TNKS2, TSPYL2, LGI4, FAR1, TBC1D3K, RP11-420K14.1, TOE1, ZSCAN4, ZMYM3, ZNF432, BTAF1, ZNF416,
AEN, AC112497.1, ARHGAP5, PRSS46P, ZBTB9, ZBTB40, TCEAL9, ALDH18A1, CYCSP24, VN1R51P, GNB3, VPS33B, GOLM1, SF3B1, ZNF204P, DRC2, FBXO33, SLC7A6, R3HCC1L, SUCO, ZDHHC7, SLC25A14, MIA-RAB4B, CTD-2331H12.5, CAPRIN2,
GLMN, AK4, ZNF227, AC013268.3, RBM39, ZNF304, NCBP2, SUPT3H, ZNF180, LCN9, CCZ1, CAB39, KLHL7, ZNF510, EED, TMEM50B, ATP2A2, RBAK, FYRD1, MIER3, MAP3K7, GANAB, BTN2A3P, CCT6A, GGTLC5P,
SEC11A, ZRANB3, KLHL31, GGT3P, ZDHHC9, BCORL1, SOS1, MTCO3P29, SLC39A7, APBB1, SEC23IP, YTHDF2, ESRP1, LHFPL2, AC024937.2, CRELD1, ZUP1, FAM219B, DDIT3, ZNF263, ERMP1, TAF5, TDG, DRAXINP1, DDB1,
SIPA1L1, LAMA1, GUCA1B, RP3-407E4.2, STK26, DCAF5, ZNF830, RP11-417L14.1, H2AP, IQCB1, SURF4, CATSPERH, TMED9, FAM25EP, ZNF195, ANKRD13A, MTMR8, ZSWIM5P2, LRR1, IWS1, ZNF160, ZG16, EPCAM, AADACL4, PRDX3P2,
ERP44, ADAM17, PGM3, PVR, NFRKB, ZIK1, OCRL, HNRNPC, HERC2P7, ZFP28, RP11-228M15.1, CAPN14, CNKSR1, PCYT1A, MSANTD4, SF3B2, CTD-2503O16.1, VCP, PWWP3B, PKDCC, RNF216P1, SMU1, RP11-621H8.1, RP11-640N20.8, AL355480.4,
NCAPD2P1, GJA1, POFUT2, RP11-15H20.2, FKBP10, SEL1L, ENTPD4, KRTDAP, NEU1, RFXAP, KLHL28, CRELD2, TMEM41B, MKS1, ZNF419, HSF2, UBE4A, COPB2, RP11-109N23.1, GULP1, ZNF189, SKP2, SEC61A1, ANKMY2, SOCS4,
ZDHHC5, FLRT2, ERCC3, INTS4, IGSF3, SEC31A, TMEM164, FAM9A, MFGE8, TTC17, HOOK3, CNEP1R1, ASXL1, OVOL2, LRRC1, VSTM5, RAB39B, COG6, RAD23BP1, ZC2HC1B, HMGB3P31, ALOX15B, MORF4L2, UBQLN4, TIGD3
